Organism: Homo sapiens
Source: Harmonizome
Sets of genes/proteins extracted from pathway figures in research publications using optical character recognition, updated for 2024

GAD1, GAD2, GRM2, GRM4, PRKCG (PMC3107442__F5; Transcripts (p < 0.05) involved in cell signaling (Pathway Figure Optical Character Recognition, ))
ATM, ATR, GRP, SKI (PMC3107200__F8; Chk2 and p53 Are Haploinsufficient with Dependent and Independent Functions to Eliminate Cells after Telomere Loss (Pathway Figure Optical Character Recognition, ))
BRAF, CTNNB1, ME1, MITF, PIN1, PTEN (PMC3241928__F8; Beta-catenin signaling controls metastasis in Braf-activated Pten-deficient melanomas (Pathway Figure Optical Character Recognition, ))
ADO, ATF2, MAX, TNF (PMC2929310__F6; Transcript abundance patterns in Kawasaki disease patients with IVIG resistance (Pathway Figure Optical Character Recognition, ))
ADAM10, CD40, IL4R, STAT6 (PMC3243812__F8; Beta2-adrenergic receptor engagement on a B cell that will make IgE uses a unique signaling pathway to increase the level of IgE produced (Pathway Figure Optical Character Recognition, ))
EGR1, HLF, OGG1, TF (PMC2864659__F6; APE1 has dual roles in redox and DNA repair (Pathway Figure Optical Character Recognition, ))
ATRN, MC4R, MGRN1, TSG101 (PMC3099707__F10; Dual MC4R signaling model to account for "rescue" of Ay phenotype by alterations in MC4R trafficking (Pathway Figure Optical Character Recognition, ))
ACR, PC, TLR7, TLR9 (PMC3056121__F1; Regulatory natural autoantibodies to apoptotic cells: Pallbearers and protectors (Pathway Figure Optical Character Recognition, ))
ATR, ATRIP, MSH2, MSH6, TOPBP1 (PMC3060494__F6; RPA/9-1-1- and hMSH2-mediated ATR activation in DNA damage signaling (Pathway Figure Optical Character Recognition, ))
ANKH, KL, MYCL, PPID, TGM2 (PMC2884164__F5; Significant signaling pathway networks mined from pituitary adenoma comparative dataset (Pathway Figure Optical Character Recognition, ))
GALM, GAPDH, GPI, HADH (PMC3202514__F1; Maturational changes in fatty acid and carbohydrate metabolism gene expression (Pathway Figure Optical Character Recognition, ))
ACO1, CIT, PDC, TES (PMC2915669__F6; Model showing the interorganellar flow of acetyl units in C (Pathway Figure Optical Character Recognition, ))
APC, DOCK2, EGFR, PAK1, PTEN, PVR (PMC2924648__F3; Directed cell migration (Pathway Figure Optical Character Recognition, ))
ATF4, BAX, BCL2, EIF2A, ERO1A, TRAF2 (PMC2865177__F1; ER stress-induced apoptotic pathways (Pathway Figure Optical Character Recognition, ))
CEBPD, CEBPG, SOD1 (PMC3070611__F5; The shortest pathway identified by our system (Pathway Figure Optical Character Recognition, ))
HK2, IDH1, LDHA, MYC (PMC3035636__F1; Targeting Metabolic Remodeling in Glioblastoma Multiforme (Pathway Figure Optical Character Recognition, ))
GSK3B, IRS1, PDK1, RHEB, TSC1, TSC2 (PMC3104248__F1; MTOR signaling pathway (Pathway Figure Optical Character Recognition, ))
AHR, ARNT, CYP1A1 (PMC2972986__F1; Biological processes known to be stimulated in an AHR-dependent and/or AHR-independent manner by the tryptophan photoproduct FICZ (Pathway Figure Optical Character Recognition, ))
CCN6, IGF1, IGF1R, IRS1, ZEB1 (PMC3085438__F5; Working model for the role of CCN6 in breast cancer invasion (Pathway Figure Optical Character Recognition, ))
MT-CO2, IL1B, MMP9, TAB1, TAB2, TNF (PMC3157546__F7; The role of TAK1 signaling in bone metastasis (Pathway Figure Optical Character Recognition, ))
FGF2, FOXP1, NKX2-2, OLIG2, PAX6, SHH (PMC3072066__F5; Retinoid-independent motor neurogenesis from human embryonic stem cells reveals a medial columnar ground state (Pathway Figure Optical Character Recognition, ))
IRAK4, IRF7, TAB2, TIRAP, TRAF6 (PMC3182762__F1; TLR signaling pathways (Pathway Figure Optical Character Recognition, ))
GSK3B, KEAP1, MKKS (PMC2873428__F8; Sequencing, Analysis, and Annotation of Expressed Sequence Tags for Camelus dromedarius (Pathway Figure Optical Character Recognition, ))
EGF, EGFR, GRB2, NCK1 (PMC3219052__F1; SRC-3Δ4 isoform acts a signaling adaptor for EGF-dependent cancer cell migration and invasion (Pathway Figure Optical Character Recognition, ))
AIM2, FADD, IL13, IRF3, TBK1, TRAF3 (PMC3056141__F1; DNA-mediated activation of innate immune signaling (Pathway Figure Optical Character Recognition, ))
CDH1, MYC, PTEN, UNK (PMC3046044__F1; Molecular mechanisms involved in nasopharyngeal carcinoma (NPC) development (Pathway Figure Optical Character Recognition, ))
PDX1, PLP2, PNP (PMC3215729__F1; Rv2607 from Mycobacterium tuberculosis Is a Pyridoxine 5'-Phosphate Oxidase with Unusual Substrate Specificity (Pathway Figure Optical Character Recognition, ))
ATF4, BAX, BCL2, BID, HTRA2 (PMC3242749__F4; Idebenone and Resveratrol Extend Lifespan and Improve Motor Function of HtrA2 Knockout Mice (Pathway Figure Optical Character Recognition, ))
GLI1, GLI2, GLI3, PTCH1, SMO, SUFU (PMC2807379__F8; Nephronophthisis: Disease Mechanisms of a Ciliopathy (Pathway Figure Optical Character Recognition, ))
FHL1, ILK, NBR1, SRF (PMC3098994__F1; Genetics of Mechanosensation in the Heart. (Pathway Figure Optical Character Recognition, ))

Collection: PFOCR Pathway Figure Associations 2024
